# developmental and epileptic encephalopathy 29

Organism: Danio rerio
Source: Alliance of Genome Resources disease annotations
Evidence codes: IEA electronic annotation

A developmental and epileptic encephalopathy characterized by onset in the first months of life of refractory myoclonic seizures, poor overall growth, congenital microcephaly with cerebral atrophy and impaired myelination on brain imaging, spasticity with abnormal movements, peripheral neuropathy, and poor visual fixation that has material basis in homozygous or compound heterozygous mutation in the AARS1 gene on chromosome 16q22.

Associated genes (1):
- aars1 (alanyl-tRNA synthetase 1): implicated via orthology, IEA based on AARS1 (Hsa)

Identifier: DOID:0080451
Synonyms: DEE29; early infantile epileptic encephalopathy 29; EIEE29
Parent terms: is a early infantile epileptic encephalopathy; is a autosomal recessive disease; is a developmental and epileptic encephalopathy
